Relations of Homo sapiens MT-ND1 in MSigDB transcription factor motif sets, through Pathway Commons

MT-ND1 has its expression controlled by ESRRA; NR6A1.